# positive regulation of imaginal disc growth (GO:0045572)

Organism: Drosophila melanogaster
Source: FlyEnrichr library GO Biological Process 2018
Set type: genes annotated to a Gene Ontology biological process

Genes (11):
dachs, Desat1, ebi, jub, Myc, pcm, Pi3K92E, ssp, vito, Wbp2, Zyx
